# PD226799

Organism: Homo sapiens
Source: Probes & Drugs

Targets (4):
- RORC (RAR related orphan receptor C): biochemical pActivity 4.68
- POLB (DNA polymerase beta): biochemical pActivity 4.0
- NPSR1 (neuropeptide S receptor 1): biochemical pActivity 5.5
- AMPC: biochemical pActivity 4.8
